GO term: retrograde transport, endosome to Golgi
Species: Xenopus laevis
Database: Gene Ontology annotations
Description: The directed movement of membrane-bounded vesicles from endosomes back to the trans-Golgi network where they are recycled for further rounds of transport.
Identifier: GO:0042147
Synonyms: retrograde (endosome to Golgi) transport
Parent terms: is a endosomal transport; is a cytosolic transport
Child terms with annotated genes: early endosome to Golgi transport (1)
Aspect: biological process
Evidence codes: IEA electronic annotation; ISS sequence or structural similarity

Genes annotated directly (1):
- washc1.L (WASH complex subunit 1 L homeolog): acts upstream of or within, ISS

Genes annotated directly: acts upstream of or within, IEA (16):
vps29.S, vps35.S, pheta2.L, snx8.L, tbc1d23.L, pheta1.L, pheta2.S, vps53.S, golt1b.S, vps50.L, vps54.L, vps35.L, XB5957062.L, vps51.L, tbc1d23.S, vps53.L

Further genes annotated to more specific terms (1):
- bltp3b.L (bridge-like lipid transfer protein family member 3B L homeolog)
